Set: MHH-CALL-2
Species: Homo sapiens
Database: Harmonizome dataset GDSC Cell Line Gene Expression Profiles
Description: disease: leukemia, pre-B cell (Cell Line Ontology, CLO_0007715)
Set type: cell line
Association: gene-cell line associations by differential expression of gene across cell lines
Measurement: gene expression by microarray

High expression (270):
USP16, PIGB, PSMG2, DPP8, TRAPPC8, OFD1, PLA2G4B, NLGN4X, PLCH1, KCNJ2, P2RX1, FLT4, ICOSLG, PFKL, TRAPPC10, LPIN2, APPL1, XIST, RNF138, TYMS, GUCY2F, RCBTB1, TRH, BRWD1, DYRK1A,
BNIP2, IL7R, E2F8, H1-4, RAD51AP1, PIAS1, NUSAP1, MEF2A, SON, FRMD4B, CRYZL1, VPREB1, PRKCE, SNCB, ATXN7, CD72, CCDC81, PTGDR, MTM1, ERG, LRP5L, GPR18, H1-5, KCNK12, ATRNL1,
GABPB1-IT1, RUFY2, HMGN1, RFC5, HPS4, EVI2A, QRSL1, RCBTB2, ZNF85, TCL1A, RFX7, HIVEP2, NDC80, CDK9, SLC35D1, LAT2, ARHGAP25, PIK3R1, DCAF1, ALDH5A1, SMC1A, GABPB2, HOXA7, PHF11, OSR2,
CBLB, CD58, NCF4, TLE4, ZFX, BUB1B, U2AF1, PRKX, AHSA2P, DCLRE1C, POLQ, EVI2B, BTG1, TTF1, IGLL1, MBD1, APOBEC3G, NGLY1, RAG2, SYNE1, LRRC2, TNP2, PCLAF, PPP2R5C, ARPP21,
PLGLA, PRDM2, GRK2, SDK2, DRC8, ZBTB14, PEX1, SAG, TOP2B, PTGER4, TESPA1, SNRPD1, ZNF117, PIAS2, PCNT, MEX3C, SMCHD1, NRIP1, DARS1, EDEM1, LEF1, CEP192, ZNF22, DGKD, SCAF4,
NPAT, TRAC, PSD3, PHLPP1, SUMO3, MAPRE2, IGHV1-69, CLPX, KCNMB3, RAD51, ZNF671, SETX, FLT3, CENPC, KIF11, SETD4, HMHB1, THOC1, SRSF2, ZNF107, H1-3, DUT, WWC3, MAN2A2, PLVAP,
BARD1, NKTR, PMAIP1, TMPO, ADNP2, CMAHP, VPS4B, GBE1, FBXL5, PTPRE, DNTT, H2BC13, FAM111A, METTL4, KLRK1, CD19, NEIL1, ZFP36L1, TCF12, SCARF1, MAG, TRIM38, CCDC28A, DLEU2, H2AC14,
CCDC69, ZNF682, PTEN, PMS2P2, AKR1A1, ZNF43, MYB, IPCEF1, RTF1, SMAP1, KIF15, DICER1, IRAG2, CSF2RB, IMPG1, NOTCH4, TRA, SH2D3C, CEP57, RNMT, MCM3AP, MATK, TEC, PPP1R16B, PMS2P1,
RB1, BLNK, RASGRP1, USP8, RBPJL, TOP2A, YEATS4, DYRK3, GAB2, CHD1, ZNF236, KANK3, TRAPPC2, PRDX1, NFATC1, FBXO5, TLR1, KDM6A, MEF2C, ZNF273, CD96, EIF3F, SCT, GOLGA2P5, APBB2,
VPREB3, MME, ELF1, RBM15, FNBP4, PRKACB, VAMP1, ICOS, SLC35E3, PARP16, ZHX2, CARD8, BCL2, STK38, SMAD4, CD27, HERC5, NRN1, MPHOSPH9, H3C2, ANP32A, FBXO38, ERP29, NUP153, SCAF8,
NAG18, CREBZF, WIPF1, MADCAM1, HLA-DRA, H1-2, FUBP1, BCL11A, RALBP1, EMCN, TMX4, PTMA, PTPRCAP, PHF7, CLEC2D, PMS2P3, GFI1, BMP2, PIK3CG, MARCHF8

Low expression (297):
ALDH3A2, MTX2, NCDN, KLF10, EXOSC4, GPHN, FBXL18, GLB1L, RBBP5, ZNHIT2, TRIB1, TEAD1, TMEM38B, ALKBH4, DOCK5, COBLL1, DEXI, CCND1, GEM, IFT56, UPP1, HMOX2, RAB1A, ECE1, MT1G,
SOWAHC, DDAH1, NXN, PDLIM5, OR7E24, MEIS1, TUBG1, USP5, TSEN34, SLC25A22, CECR7, ZNF507, RTL8C, NPAS2, DPM2, ATP5PD, SLC31A1, RPS6KC1, ESRRG, UBTD1, TNIK, GPR27, METTL1, GMPPA, DHCR24,
HYAL2, MARCKS, STMN4, ZC3H12A, PGPEP1, TECPR2, SOCS3, GPAA1, NOL3, UQCR10, ERI3, ACF, TLR5, STXBP5L, COL15A1, STX12, JAG1, OAZ3, TBC1D17, HOXC6, MEIS2, SCAMP5, ITGB5, POR, VPS8,
TREM1, HOXD11, FASTKD4, TPMT, PTGES2, USP18, OSBPL10, GLCE, COG5, BASP1, PTPRK, NDUFA8, FKBP14, UBE3C, RAB3A, CTSL, DOCK4, FJX1, PLA2G15, SLC20A2, AFAP1, PEX5L, TNFRSF13B, RPH3AL, ADORA2B,
STEAP3, CDC34, B4GALT5, ISL1, ABHD11, SLC19A2, PSMD1, UNC13B, PDZD2, EPB41L1, PYGL, CA10, YAP1, SPTA1, SULT1C2, PLA2G12A, KRT8P12, ATP6V0A1, C1GALT1C1, KLF7, ABCC4, TPCN1, SHC2, CYC1, HRAS,
STIP1, LGMN, ATP6V1D, LAPTM4B, SERTAD3, TMEM33, RHOBTB2, DAG1, MPZL2, PTPN13, EHHADH, NCS1, PIAS3, WFS1, NPAS3, PTCH1, ABCC10, DST, PSAT1, KCNJ4, GALE, ERI2, CRK, STAC, RRAS2,
GABARAPL1, CKMT2, KIF3B, MANF, CST3, TNNT1, TSKU, AP2S1, FBXO2, EPAS1, FKBP4, KRT38, AGMAT, PDGFC, ELAVL2, POLR2F, ADRM1, PIP5K1C, NEO1, GAREM1, SLC5A6, GOLGA2, TEX2, STXBP1, ARF3,
MINPP1, RND3, TSLIG3A, TNFAIP2, EMP2, ADGRL2, TENT5A, GPR15, RGS3, COX5B, FTH1P5, ATOX1, SAR1B, CLDN11, PIGK, TNFRSF12A, VAPB, ATP6V1A, NDUFS2, OPLAH, DAD1, WWTR1, GNPDA1, PIP4K2C, ANKS1A,
PVR, TACC2, PROCR, MLEC, PALLD, DHCR7, CNGA1, USH1C, PSMB5, KLHL29, CRYGD, SH3GL1, PHKA1, TUSC3, BMPR1A, SLC35C1, YIF1A, NDUFS5, ZMPSTE24, LIMA1, SOX9, SLC2A1, DNAJB2, CNIH4, SDHAF3,
RBMS3, USP53, UBFD1, CCNK, PLD3, ATG7, BFSP1, ABCF3, EIF4G1, PRKAG2, SNX27, NFS1, ADIPOQ, FAT4, DUSP5, SLC61A1, NPPA, CD63, HOXB5, PRLR, ATXN2, CCDC47, PLS3, TAS2R4, SLC25A4,
HS1BP3, FTH1, CNTNAP1, BAG3, ANOS1, UTS2, RYK, MBOAT7, ZPR1, IGFBP6, FKBP2, URGCP, GAS6, TMEM132A, PLA2G7, FGL1, NFKBIL1, CCDC57, CDK5R1, PORCN, EPHA4, ESRRA, EPS8L3, NEU1, ZNF286A,
BEX3, GTF2E2, HOXA5, DOHH, ATP5F1E, UBE3B, SLC5A2, PHB1, UGGT2, APTX, RPL23AP7, LRP12, SEPTIN10, SDF2, ACACA, POLR2L, CRH, ADAMTS13, ALDH8A1, CD163, CLCF1, NHERF1
